# palmoplantar keratoderma-esophageal carcinoma syndrome

Organism: Drosophila melanogaster
Source: Alliance of Genome Resources disease annotations
Evidence codes: IEA electronic annotation

A syndrome characterized by palmoplantar keratoderma and esophageal cancer that has material basis in heterozygous mutation in the RHBDF2 gene on chromosome 17q25.1.

Associated genes (1):
- rho-5 (rhomboid-5): implicated via orthology, IEA based on RHBDF2 (Hsa), Rhbdf2 (Mmu)

Identifier: DOID:0111506
Synonyms: Bennion-Patterson syndrome; Howell Evans syndrome; keratosis palmaris et plantaris with esophageal cancer; keratosis palmoplantaris-esophageal carcinoma syndrome; keratosis palmoplantaris with esophageal cancer; palmoplantar hyperkeratosis-esophageal carcinoma syndrome
Parent terms: is a autosomal dominant disease; is a syndrome; is a palmoplantar keratosis; is a esophageal cancer
